Organism: Homo sapiens
Source: Harmonizome dataset PFOCR Pathway Figure Associations 2024
Set type: pathway
Association: protein-pathway associations extracted from figures in published literature
Measurement: association by literature curation

Genes (7):
XIAP, ATF2, FAS, JAK2, STAT3, EGFR, BRAF

Gene list: PMC1839882__F9
Schematic illustration of the principal signaling pathways that are affected by sodium arsenite (As) treatment (Pathway Figure Optical Character Recognition, )
Study: PMC1839882
Link: https://pfocr.wikipathways.org/figures/PMC1839882__F9.html
